Organism: Homo sapiens
Source: Probes & Drugs

Targets (28):
- AGTR1 (angiotensin II receptor type 1): biochemical pActivity 8.68
- AGTR2 (angiotensin II receptor type 2): biochemical pActivity 8.7; cellular pActivity 8.7
- AMPC: biochemical pActivity 6.2
- APEX1 (apurinic/apyrimidinic endodeoxyribonuclease 1): biochemical pActivity 4.75
- BLM (BLM RecQ like helicase): biochemical pActivity 4.6
- CHRM1 (cholinergic receptor muscarinic 1): biochemical pActivity 8.15
- CYP1A2 (cytochrome P450 family 1 subfamily A member 2): biochemical pActivity 4.5
- CYP2C19 (cytochrome P450 family 2 subfamily C member 19): biochemical pActivity 4.8
- CYP2C9 (cytochrome P450 family 2 subfamily C member 9): biochemical pActivity 4.9
- CYP2D6 (cytochrome P450 family 2 subfamily D member 6 (gene/pseudogene)): biochemical pActivity 4.8
- CYP3A4 (cytochrome P450 family 3 subfamily A member 4): biochemical pActivity 5.5
- GMNN (geminin DNA replication inhibitor): biochemical pActivity 4.85
- HIF1A (hypoxia inducible factor 1 subunit alpha): biochemical pActivity 4.5
- KMT2A (lysine methyltransferase 2A): biochemical pActivity 5.35
- LEF: biochemical pActivity 4.3
- LMNA (lamin A/C): biochemical pActivity 4.8
- MAPT (microtubule associated protein tau): biochemical pActivity 4.55
- MEN1 (menin 1): biochemical pActivity 5.35
- MTOR (mechanistic target of rapamycin kinase): cellular pActivity 4.76
- NFKB1 (nuclear factor kappa B subunit 1): biochemical pActivity 6.25
- NFO: biochemical pActivity 4.85
- NPSR1 (neuropeptide S receptor 1): biochemical pActivity 4.9
- PMP22 (peripheral myelin protein 22): biochemical pActivity 4.52
- PTPN11 (protein tyrosine phosphatase non-receptor type 11): biochemical pActivity 4.9
- RECQL (RecQ like helicase): biochemical pActivity 4.7
- THPO (thrombopoietin): biochemical pActivity 5.3
- TSHR (thyroid stimulating hormone receptor): biochemical pActivity 4.7
- USP2 (ubiquitin specific peptidase 2): biochemical pActivity 5.5

Compound: L-162313
